# negative regulation of protein localization to microtubule

Organism: Rattus norvegicus
Source: Gene Ontology annotations
Aspect: biological process
Evidence codes: IBA biological aspect of ancestor; IEA electronic annotation; IMP mutant phenotype; ISO sequence orthology

Any process that stops, prevents or reduces the frequency, rate or extent of protein localization to microtubule.

Genes annotated directly (5):
- Abhd17a (abhydrolase domain containing 17A, depalmitoylase): involved in, IMP (happens during axonogenesis; has input UniProtKB:Q63560) PMID:28521134; IBA
- Abhd17b (abhydrolase domain containing 17B, depalmitoylase): involved in, IBA; IEA; ISO
- Abhd17c (abhydrolase domain containing 17C, depalmitoylase): involved in, IBA; IEA; ISO
- Map1a (microtubule-associated protein 1A): involved in, ISO
- Ttbk2 (tau tubulin kinase 2): involved in, ISO

Identifier: GO:1902817
Synonyms: down regulation of protein localisation to microtubule; down regulation of protein localization to microtubule; down-regulation of protein localisation to microtubule; down-regulation of protein localization to microtubule; downregulation of protein localisation to microtubule; downregulation of protein localization to microtubule
Parent terms: is a regulation of protein localization to microtubule; is a negative regulation of protein localization
Regulates: negatively regulates protein localization to microtubule
